# ribonucleoside monophosphate biosynthetic process

Organism: Homo sapiens
Source: Harmonizome dataset GO Biological Process Annotations 2015
Set type: biological process

The chemical reactions and pathways resulting in the formation of a ribonucleoside monophosphate, a compound consisting of a nucleobase linked to a ribose sugar esterified with phosphate on the sugar. (Gene Ontology, GO_0009156)

Genes (73):
ADA, ADK, ADSL, ADSS1, ADSS2, AK1, AK2, AK3, AK5, AK9, ALDOA, AMPD1, AMPD2, AMPD3, APRT, ATIC, ATP5F1A, ATP5F1B, ATP5F1C, ATP5F1D, ATP5F1E, ATP5MC1, ATP5MC2, ATP5MC3, ATP5ME,
ATP5MF, ATP5MG, ATP5MGL, ATP5PB, ATP5PD, ATP5PF, ATP5PO, ATP6V0A1, ATP6V0A2, ATP6V0A4, CAD, CHCHD10, CMPK1, DHODH, DMAC2L, DPYD, GART, GMPS, HPRT1, IMPDH1, IMPDH2, LDHC, MT-ATP6, MT-ATP8, NIPSNAP2,
PAICS, PFAS, PKLR, PPAT, PRKAG2, PRPS1, PRPS1L1, PRPS2, PRTFDC1, RFK, SLC25A13, STOML2, SURF1, TCIRG1, TGFB1, UCK1, UCK2, UCKL1, UMPS, UPP1, UPP2, UPRT, VPS9D1

Link: http://amigo.geneontology.org/amigo/term/GO:0009156
